# telomeric D-loop disassembly

Organism: Macaca mulatta
Source: Gene Ontology annotations
Aspect: biological process
Evidence codes: IBA biological aspect of ancestor; IEA electronic annotation

A telomere loop disassembly process that results in the disassembly of telomeric D-loops. A telomeric D-loop is a three-stranded DNA displacement loop that forms at the site where the telomeric 3' single-stranded DNA overhang (formed of the repeat sequence TTAGGG in mammals) is tucked back inside the double-stranded component of telomeric DNA molecule, thus forming a t-loop or telomeric-loop and protecting the chromosome terminus.

Genes annotated directly (1):
- TERF2 (telomeric repeat binding factor 2): involved in, IBA; IEA

Genes annotated directly: involved in, IEA (5):
BLM POT1 SLX4 TERF1 WRN

Identifier: GO:0061820
Parent terms: is a telomeric loop disassembly
